# nuclear type mitochondrial complex I deficiency 6

Organism: Xenopus tropicalis
Source: Alliance of Genome Resources disease annotations
Evidence codes: IEA electronic annotation

A nuclear type mitochondrial complex I deficiency that has material basis in homozygous or compound heterozygous mutation in the NDUFS2 gene on chromosome 1q23.

Associated genes (1):
- ndufs2 (NADH:ubiquinone oxidoreductase core subunit S2): implicated via orthology, IEA based on NDUFS2 (Hsa)

Identifier: DOID:0112066
Synonyms: MC1DN6
Parent terms: is a autosomal recessive disease; is a nuclear type mitochondrial complex I deficiency
